# clathrin-coated endocytic vesicle

Organism: Homo sapiens
Source: Harmonizome dataset COMPARTMENTS Text-mining Protein Localization Evidence Scores
Set type: cellular component
Association: protein-cellular component associations from automated text-mining of biomedical literature
Measurement: association by text-mining

A clathrin-coated, membrane-bounded intracellular vesicle formed by invagination of the plasma membrane around an extracellular substance. (Gene Ontology, GO_0045334)

Genes (98):
AKAP13, HAS1, MYO1G, KRT38, SNAP91, AP2M1, AP1M2, HLA-A, AP2B1, KRT36, DNAJC6, UGT2B17, STON2, SUPT20H, KRT37, ATP6AP1, ARHGAP45, A2M, HIP1, NAV2, GAK, TF, EPN1, DHX9, AAK1,
EPS15, AMPH, TFAP2A, ABCB11, HLA-C, DHX36, LDLRAP1, SLC9B2, TFRC, CERS2, NECAP1, SYNJ1, CD4, TXNDC17, LY9, DDX56, ERVW-1, PDCD6IP, TGOLN2, SPAM1, GLB1, PRB3, TSPAN7, UTY, DAB2,
RD3, PDGFB, SLC6A4, HPCA, ADRB2, HYAL1, SLC2A8, SOS1, DDX1, PIP5K1C, SLC2A12, NTSR1, CDK20, PIP4K2A, DVL2, CD207, PCLO, NEUROG1, RTN1, ST8SIA2, TFIP11, HSPA8, FURIN, C19orf48P, ALB,
GLA, DRD3, DRD4, CYP1A2, ARF5, ARF4, GP2, NT5C1A, KCNJ4, PICALM, NTS, IL4R, CD19, CD80, ARRB1, HIP1R, PER3, ARF6, SH2D1A, PCSK6, MSMB, HCFC1, AMPD2
